dendritic transport
Mus musculus, Gene Ontology annotations

The directed movement of organelles or molecules along microtubules in dendrites.

Identifier: GO:0098935
Synonyms: dendrite cargo transport
Parent terms: is a axo-dendritic transport
Child terms with annotated genes: retrograde dendritic transport (1); anterograde dendritic transport (14); dendritic transport of mitochondrion (2); dendritic transport of messenger ribonucleoprotein complex (4)
Aspect: biological process
Evidence codes: IDA direct assay; IEA electronic annotation; IMP mutant phenotype

Genes annotated directly (4):
- Kif2a (kinesin family member 2A): involved in, IDA (occurs in GABA-ergic synapse; occurs in cerebral cortex) PMID:36733270; IDA (occurs in GABA-ergic synapse; occurs in hippocampal formation) PMID:36733270; IMP (occurs in GABA-ergic synapse; occurs in cerebral cortex) PMID:36733270; IMP (occurs in GABA-ergic synapse; occurs in hippocampal formation) PMID:36733270
- Rabgef1 (RAB guanine nucleotide exchange factor (GEF) 1): involved in, IDA (occurs in hippocampal formation) PMID:23430262; IMP (occurs in hippocampal formation) PMID:23430262
- Stau1 (staufen double-stranded RNA binding protein 1): involved in, IEA
- Stau2 (staufen double-stranded RNA binding protein 2): involved in, IEA

Further genes annotated to more specific terms (18):
- Flot2 (flotillin 2)
- Hnrnpu (heterogeneous nuclear ribonucleoprotein U)
- Kif17 (kinesin family member 17)
- Kif1a (kinesin family member 1A)
- Kif21b (kinesin family member 21B)
- Kif3a (kinesin family member 3A)
- Kif3b (kinesin family member 3B)
- Kif5a (kinesin family member 5A)
- Kif5b (kinesin family member 5B)
- Kif5c (kinesin family member 5C)
- Kifap3 (kinesin-associated protein 3)
- Kifc2 (kinesin family member C2)
- Pura (purine rich element binding protein A)
- Rab17 (RAB17, member RAS oncogene family)
- Septin9 (septin 9)
- Sfpq (splicing factor proline/glutamine rich (polypyrimidine tract binding protein associated))
- Trak2 (trafficking protein, kinesin binding 2)
- Wasf1 (WASP family, member 1)
